MSD-CYP11B2
Homo sapiens, Probes & Drugs

Targets (9):
- ADRA2A (adrenoceptor alpha 2A): biochemical pActivity 5.58
- ADRA2B (adrenoceptor alpha 2B): biochemical pActivity 5.33
- ADRA2C (adrenoceptor alpha 2C): biochemical pActivity 6.2
- ADRB1 (adrenoceptor beta 1): biochemical pActivity 5.02
- CYP11B1 (cytochrome P450 family 11 subfamily B member 1): cellular pActivity 6.92
- CYP11B2 (cytochrome P450 family 11 subfamily B member 2): inhibitor; biochemical pActivity 8.64; cellular pActivity 8.75
- CYP19A1 (cytochrome P450 family 19 subfamily A member 1): biochemical pActivity 5.99
- HTR2B (5-hydroxytryptamine receptor 2B): biochemical pActivity 5.27
- HTR2C (5-hydroxytryptamine receptor 2C): biochemical pActivity 5.0
